# regulation of cell population proliferation

Organism: Dictyostelium discoideum
Source: Gene Ontology annotations
Aspect: biological process
Evidence codes: IBA biological aspect of ancestor; IMP mutant phenotype

Any process that modulates the frequency, rate or extent of cell proliferation.

Genes annotated directly (3):
- dstB (signal transducer and activator of transcription family protein): acts upstream of or within, IMP PMID:14701681 | involved in, IBA
- rasB (Ras GTPase): acts upstream of or within, IMP PMID:10725225; IMP PMID:11606416
- rasS (Ras GTPase): acts upstream of or within, IMP PMID:10652263

Genes annotated directly: involved in, IBA (6):
DDB_G0279767 DDB_G0293846 dstC DDB_G0290073 dstD dstA

Further genes annotated to more specific terms (2):
- cln3 (Batten's disease protein Cln3 family protein)
- DDB_G0292920 (C2 tensin-type domain-containing protein)

Identifier: GO:0042127
Parent terms: is a regulation of cellular process
Regulates: regulates cell population proliferation
Child terms with annotated genes: negative regulation of cell population proliferation (2)
